Organism: Mus musculus
Source: TargetScan Mouse
Method: predicted from conserved seed matches in 3' UTRs; 8mer sites are usually the strongest, then 7mer-m8 and 7mer-A1

Predicted targets whose best site is 7mer-1a (340):
Phldb1, Rcan2, Trip12, Rab40b, Efna5, Relch, Ipo13, Adam10, Stimate, Fam43b, Clvs1, Wipf1, Gpc4, Tmem266, Efna1, Sp4, Tm9sf3, Adpgk, Xpo4, Cdk8, Wiz, Tfdp2, Ube2h, Zfp282, Fam222b,
Ccdc126, Ctnnal1, Rs1, Arhgap31, Fst, Ilrun, Atp8a1, Fbxo28, Atp7a, Snap23, Sema6d, Runx1t1, Psen1, Colec12, Ncoa2, Btbd7, Fktn, Ddx3x, Kpnb1, Dpysl5, Prss12, Zfp362, Slain2, Sgms2, Wapl,
Adgra2, Amotl1, Aff1, Phaf1, Pcnx1, Cnih4, Pitpnc1, Tenm4, Extl3, Lmbrd2, Col18a1, Zdhhc23, Tmem200c, Atp11c, Ptprk, Mthfd1l, Sh3glb1, Chst14, Ube3a, Ubn1, Tcf7, Pias3, Fgf5, Ppip5k1, Yap1,
Oxsr1, Frmd4a, Elavl2, Runx1, Kif13b, Rap1b, Zbtb26, Phip, Utrn, Ppp4r3a, Shank1, Phactr1, Cep170b, Cpsf6, Rfx5, Baz2b, Unc5d, Ncoa3, Xylt1, Myf6, Dusp6, Tfrc, Mnt, Rorb, Sh3bp4,
Wasf2, Rbfox2, Arfgef1, Slitrk2, Dcbld2, Kdm2a, Cisd3, Hes1, Zbtb7c, Ppip5k2, Rnf11, Rhoj, Zfp286, Ptma, Ahdc1, Gpatch8, Abcd1, Epas1, Syt14, Nop9, Xpnpep3, Tram1, H13, Dbt, Rundc3b,
Ubr5, Zdhhc7, Celf5, Lix1l, Chd3, Ralgapb, Gls, Thbs2, Gpr153, Nploc4, Plekha1, Bag4, Ccser1, Ak4, Kcnn3, Git2, Sgms1, Rere, Shb, Tmem248, Ajuba, Clmn, Mfap3l, Atxn1, Ldlrad3,
Egln3, Commd1b, Stmn1, Ptgfrn, Trim66, Psd3, Dipk2a, Anxa2, Btg2, Igf2bp1, Rxra, S100pbp, Ppm1a, Ctdp1, Fbxo41, Foxo1, Mtf2, Slc1a1, Tcf19, Creb3l2, Foxf2, Cog3, Zbtb39, Ankrd40, Nrp1,
Npy2r, Synj2bp, Tsnax, Fmr1, Lsm14a, Cpeb1, Tox2, Shroom3, Kcnq2, Rcor1, Gemin5, Shank2, Smpd3, Sdc1, Ets1, Taf4b, Kcnh5, Smarca5, Nacc1, Klf7, Foxn3, Mycbp, Slc38a4, Sall4, Mme,
Zbtb7a, Lmx1a, Atf3, Znrf2, Ptch1, D16Ertd472e, Sptssb, Tspan9, Fxr1, Fbxl16, Nedd1, Cdh11, Itga6, Slc17a2, Dpp4, Sik1, Ctdsp2, Rps6ka6, Adamts3, Ralgps2, Mctp2, Plekha6, Fgf14, Megf10, Slc72a1,
Slitrk4, Gpc6, Clcn6, Arcn1, Kdm5a, Prkca, Fam149b, Zfhx4, Hipk2, Slc6a20b, Zc3h10, Fam135b, Ttyh2, Isl1, Cc2d1a, Atoh8, Bhlhe41, Chmp2b, Tgfbr2, Rnf38, Gpbp1l1, Klhl24, Bcat2, Polr3g, Macir,
Rab5b, Aatk, 5031439G07Rik, Lifr, Mknk2, Gad1, Pim3, Ssx2ip, Rims3, Pja2, Camta1, Gfpt1, Sbno1, Gabrg3, Chsy1, Cbln4, Cnot7, Srpk1, Elmod2, Dcp1a, Slc39a13, Fam91a1, Map2k3, Nhlh2, Fbxo33,
Vdac3, Adcy9, Gad1-ps, Hspa13, Elavl4, Srf, Nagpa, Glipr2, Rspry1, St6gal1, Asxl2, Rai14, Kdm4c, Cbfa2t2, Jade2, Entpd1, Tns1, Srsf1, Rab38, Ppp2r2a, Fam171a1, Upf3b, Dlgap2, Soat1, Klf13,
Tmtc1, Zfhx3, Rnf139, Nmt2, Slc7a8, Zfp367, En2, Crybg3, D430041D05Rik, Myo19, Erg, En1, Amotl2, Rnf112, Akap19, Gprasp2, Vcl, Kcng3, Rap2a, Anp32b, Phf21a, Apba1, Prrt3, Gtpbp1, Bend4,
Kdm7a, Kcna2, Zfp236, Agap1, Cnot1, Ccne1, Ralb, Pak6, Src, Mllt3, Fyco1, Gm6625, Ebf1, Tbc1d4, Pik3cb

Predicted targets whose best site is 7mer-m8 (482):
Dock9, Trpm7, Otud7a, Got1, Slc25a37, Diaph1, Dyrk2, Arhgef2, C2cd2, Amer1, 2610528J11Rik, Cttnbp2nl, Ndrg1, Eif4e, Phf13, Exd2, Rora, Scube2, Id4, Nptx1, Slc27a4, Plbd1, Srsf6, Cnot6l, Rfx7,
Golph3, Yipf4, Lin7a, Srgn, Phf19, Hltf, Grsf1, Scyl3, Klf12, Fbxw2, Esyt2, Gnpnat1, Etl4, Insig1, Cntn3, Reep4, Kif1c, D630045J12Rik, Dhx40, Sacs, Dbnl, Slc44a5, Trim2, Ppp4r1, Wnt4,
Pitpnm2, Ephb2, Slc36a1, Snx7, Map1b, Smim20, Son, Diaph2, Slc31a2, Gpam, Cacna1e, Pura, Tmcc1, Snrk, Zfp280d, Trmt10b, Gabbr2, Glcci1, Gapvd1, Uhrf1, Sik3, Fbxl19, Pde7b, Szrd1, Fnip1,
Atg13, Cdk13, Ccdc50, Fryl, Pcsk6, Tab3, Ptprt, Agfg1, Shisa5, Sin3a, Sh3bgrl2, Atl2, Nfib, Nfic, Vangl1, Kif26b, Hecw2, Fstl1, Mrfap1, Prune1, Nr2e1, Dcc, Slc22a23, Marchf6, Gpalpp1,
Slc35b3, Mmp16, Abl2, Slc10a3, Zfp324, Sez6, Acvr1b, Gramd4, Adamts18, Ankrd12, Frmd6, B3galnt2, Pdk4, Tafa4, Klf5, Cbfa2t3, Unc13a, Xrn1, Zfp354a, Tspan18, Rybp, Arhgdia, Dnaja4, Micu3, Rnf169,
Gjd2, Marchf1, Rap2c, Nfkb1, Agfg2, Arpp21, Lurap1l, Cntn4, Shisa2, Abi1, Gnai1, Gm9804, Pclo, Map2k7, Bicc1, Pak2, Marcks, Tent5c, Ap2m1, Tmem260, Tmem212, Trim55, Dync1li2, Gskip, Dolpp1,
Klhl1, Cecr2, Carm1, Fgf10, Dot1l, Furin, Plekhm1, Fgf9, Rnf24, Brpf3, Lin7c, Slc30a5, Ccar2, Plxna4, Tbck, Mga, Fbxl3, Opcml, Tgoln1, Map1a, Ube2q1, Rnf128, Luc7l2, Dicer1, Fgf18,
Ube4b, Tln1, Tnks, Tspan15, Ip6k1, Tgfbr1, Dedd, Rhobtb1, Ncbp3, Zfp407, Zfp365, Lrrc1, Ncor2, Pcsk2, Tbc1d8, Fam13c, Grhl1, Osbpl3, Pou3f2, Iffo2, Slc25a36, 9130230L23Rik, Kif21a, Twsg1, Syt9,
Capza1, Amigo2, Adam11, Vamp3, Dyrk1a, Usp15, C1ql1, Mbnl1, Hoxa11, Tlk1, Slc5a3, Fam117b, Smarcd2, Chst15, Col4a2, Vat1, Ubxn7, Vamp1, Zbtb44, Shc1, Gucy1a2, Cacnb2, Ptar1, Ggcx, Flrt3,
Adamts5, Actr1a, Pou2f3, Zbtb35, E130308A19Rik, H2ac25, Scn2b, Acot7, Erbin, Zbtb38, Nell1, Timm44, Csnk1g2, Rest, B230219D22Rik, Gm12353, Atp2b3, Cmtr2, Efnb1, Cass4, Dram2, Slc33a1, Col12a1, Krt222, Cthrc1,
Dennd1a, Gsk3b, Tulp4, Dr1, Ccdc92b, Specc1l, Spart, Clcn5, Xpr1, Lamp1, Timm17a, Fndc3b, Edem3, Ankrd52, Celf6, Gab2, Slc16a10, Calml4, Scaf11, Ikzf2, Slc24a2, Arl4c, Ikzf4, Dio2, Phf20l1,
Fsd1l, Rnf144a, Slc18a2, Nr1i3, Pcsk5, Nkiras1, Ntrk3, Gtpbp2, Kctd10, Nfia, Cngb3, Mier3, Aebp2, Cnnm4, Asic1, Syt10, Sorbs3, Stx1a, Lin28a, Ptbp2, Pik3c2a, Otud4, H4c8, Dis3l2, Ptchd4,
Egr3, 4930579G24Rik, Zbtb46, Arx, Klhdc10, Spag9, Prps2, Npy1r, Kcnb1, Gopc, Rgs8, Phtf2, Supt7l, Lhx5, Senp1, Ppm1l, Myh11, Snip1, Evi5l, Slc45a4, Ppp1r13b, Lmna, Pank3, P4ha2, Map3k1,
Hk2, Jup, Nek1, Enah, Pabpc4l, Zdhhc5, Ptbp1, Nabp1, Bicd1, Pdgfc, Alcam, Smad4, Axl, Mtpn, Rell1, Cd151, H2ac15, Gigyf1, Flrt1, Tnrc6b, Atp1b1, Fgf12, Dusp29, Tmem33, Smarce1,
Insyn2b, Myrf, Tmem53, Faap100, Srcap, Ppp6r3, Hoxb1, Sort1, Hmg20a, Crim1, Alg6, Otud7b, Ctps2, Map7, Zbtb1, Poldip2, Ajm1, Arhgap24, Auh, Cbx6, Arhgap39, Wscd2, Slc30a3, Foxp2, Zfp319,
Arid1a, Rtn4rl1, Wscd1, Magi2, Smurf2, Pgap1, Kcnk3, Kcnj3, Pitpnm3, Atf1, Lhfpl6, Zfp185, Nelfa, Arpc1a, M6pr, Phospho1, Nav1, Lgalsl, Hormad1, Togaram1, Tmem200a, Slc19a2, Prdm1, Kcna4, Ank,
Dtd1, Bclaf1, Napb, Igfbp3, Gpt2, Creb5, Susd6, Ca7, Prkcz, Man1a2, Maf, 1110002E22Rik, Gdnf, Atf2, Rfx3, Bicral, Mmp15, Palmd, Prlr, Eml5, Mpp3, Btbd10, 2510039O18Rik, Prrt2, Fry,
Lzts2, Tra2b, Tnrc6a, Csgalnact1, Timm23, Celf4, Sdccag8, Notch1, Rasd2, Zfp618, Zdhhc20, Usp31, Fam107b, Sptssa, Hoxc4, Fnip2, Shc3, Notch2, Vwa7, Thap2, Slc30a7, Grid2, Paqr3, Pik3r3, Cpeb3,
Slc9a7, Map3k2, Slc7a11, Pygo2, Ppp2r5d, Bcl6, Faf2, Phf8, Larp1, Pex5l, Parg, Afap1, Jakmip2, Ubfd1, Lin28b, Pcdh1, Ranbp2, Plbd2, Khdrbs1, Fam199x, Pcm1, Rbm24, Il1rapl1, Cd47, Dnajb1,
Cxcr4, Zbtb14, Arid1b, Fli1, Slc12a5, Ap4e1, Arfip2

Predicted targets whose best site is 8mer (419):
A730020M07Rik, Aak1, Adamts6, Adamts9, Adcy5, Adgra1, Adgrl1, Adrb3, Akr1b1, Ambra1, Ammecr1, Ank2, Ankfn1, Ankrd13a, Ano1, Antxr2, Ap1s2, Ap3b1, Ar, Arf6, Arfgef2, Arfgef3, Arhgef17, Arid3b, Arid3c,
Ark2n, Armcx2, Asb7, Asxl1, Asxl3, Atg14, Atp11a, Atp8b2, Bace1, Bahd1, Bbs1, Bcl2l11, Bcl9l, Bend3, Bnc2, Calb2, Camkk2, Card19, Cbx5, Cc2d1b, Ccdc43, Ccdc6, Ccdc88a, Ccne2, Ccng1,
Ccni, Ccnt1, Ccnt2, Ccr6, Ccser2, Cdc14b, Cdc25a, Cdc73, Cdh10, Cdyl2, Cep104, Cep350, Ces1c, Chst4, Ciapin1, Clock, Cmah, Cmtm6, Cnmd, Cnnm1, Cnnm2, Cntfr, Col15a1, Col27a1, Col9a1,
Cpeb2, Cpeb4, Crebrf, Csnk1a1, Ctnna1, Cxcl11, Cxcl2, Cyb561, Cyp2u1, Dcp1b, Dcun1d4, Ddhd2, Ddi2, Dgkb, Dixdc1, Dlx3, Dnajc14, Dnajc3, Drd2, Dse, Dstyk, Dync1i2, Dyrk1b, Ehd4, Eif4e3,
Eif5, Elavl1, Emb, Enpep, Entpd5, Epha7, Ephb4, Erich3, Esrrb, Esyt1, Ext1, Fbn1, Fbn2, Fbrs, Fbxl17, Fbxl2, Fbxo47, Fignl2, Fnbp1, Fnbp4, Foxg1, Foxi3, Foxn2, Foxp1, Foxp4,
Frem2, Fyttd1, Fzd7, Gabrb2, Galnt3, Galntl6, Gatd1, Gch1, Gdf11, Gmeb2, Gna14, Gpr137c, Greb1, Grik3, Grin2a, Grwd1, Gzf1, H1f11-ps, H6pd, Hapln4, Hdac5, Hic2, Hipk1, Hipk3, Hlcs,
Hmga2, Hmgxb3, Hpse2, Hs3st3b1, Htr1a, Htr1f, Hunk, Hyal4, Hycc2, Icmt, Ift52, Ift80, Igf2bp2, Igf2bp3, Ikzf5, Il10rb, Ildr2, Inhba, Inhbb, Ipo4, Itm2b, Itm2c, Itpkc, Itpripl2, Jak1,
Jpt2, Kcna1, Kcnh1, Kcnj14, Kcnj2, Kcnk4, Kcnmb2, Kctd12, Kctd2, Kif13a, Kif24, Kirrel1, Kitl, Klhl18, Klhl42, Lancl3, Ldlrap1, Lpp, Lrch4, Lrig2, Lyve1, Lzts3, Maea, Magt1, Maml2,
Map3k3, Mapkapk2, Mbtps1, Mcmbp, Mdga1, Mdga2, Mef2c, Memo1, Mical2, Mical3, Miga2, Mlxip, Mrtfb, Mthfd2, Mtmr10, Mtmr2, Myh1, Myh9, Myo1c, Myo1d, Myocd, Mypn, Nalf2, Nedd4, Nfatc3,
Nhlrc2, Nhsl1, Nid2, Nmt1, Nox4, Nr5a2, Ntng1, Nxpe3, Olfml2a, Olr1, Onecut1, Onecut2, Onecut3, P2ry4, P3h1, Pacsin1, Pak3, Pbrm1, Pcdh7, Pcgf5, Pcgf6, Pdcd2, Pdcd6ip, Pdgfrb, Peak1,
Phldb2, Pi4k2a, Pigz, Pip4k2b, Plpp6, Plscr3, Podxl, Pou2f1, Pou2f2, Ppara, Pptc7, Prdm6, Prim1, Prkg2, Prrx1, Prtg, Pskh1, Psmb4, Ptbp3, Ptchd1, Pter, Ptpn14, Ptprg, Pwwp3b, Pxdn,
Rab11fip2, Rab34, Rab3il1, Ralgds, Ranbp17, Rasa2, Rasgrf2, Rassf3, Rbms1, Rbms3, Rc3h1, Reep3, Rfesd, Rfxank, Rgl1, Rhoq, Rims2, Rmnd5a, Rnf111, Rnf150, Rnf19a, Robo4, Rps6ka4, Rsc1a1, Rtf1,
Samd11, Scn4b, Scrib, Scube1, Scube3, Sema3a, Senp6, Serinc5, Sfxn2, Sgcd, Sgsm1, Sh2b3, Sh3pxd2b, Shc2, Shroom2, Shroom4, Shtn1, Sirt1, Six4, Six5, Slc20a2, Slc25a24, Slc25a35, Slc2a2, Slc39a1,
Slc39a14, Slc39a9, Slc44a1, Slc50a1, Slc6a2, Slc6a6, Slc8a1, Slc9a1, Slitrk3, Smap2, Smcr8, Smoc2, Snx16, Snx25, Socs5, Sord, Sos1, Sp8, Spock1, Sptbn2, Sptlc1, Sptlc2, Srgap3, St8sia4, Stam,
Stk3, Stk38l, Stn1, Stt3b, Swt1, Syap1, Synj1, Syt1, Taf1d, Tafa5, Tal2, Tamalin, Tbc1d22a, Tbpl1, Tdh, Tenm1, Tent5a, Tent5d, Tesk2, Tgfbi, Tlcd5, Tlnrd1, Tmem109, Tmem170b, Tmem87b,
Tmod3, Tnc, Tnfrsf21, Traf3, Traf4, Trim71, Tsc22d2, Ttbk2, Tubgcp4, Txndc5, Ubash3b, Ube2z, Ube3c, Uhmk1, Ulk2, Unc80, Unkl, Upp1, Vav3, Vcan, Vgll4, Wdr6, Wdtc1, Wipi2, Wwp2,
Xrcc2, Ybx3, Ypel2, Zbtb20, Zbtb34, Zbtb41, Zc3h12a, Zdbf2, Zdhhc21, Zdhhc3, Zeb2, Zfp202, Zfp263, Zfp266, Zfp395, Zic5, Zkscan1, Zswim9, Zzz3

microRNA family: miR-9-5p
